Organism: Homo sapiens
Source: DISEASES (Jensen lab), knowledge channel; confidence from 1 to 5

Genes annotated directly (1):
- ATXN2 (ataxin 2): confidence 5, MedlinePlus

Term: spinocerebellar ataxia 2
An autosomal dominant cerebellar ataxia that is characterized by ataxia, bulbar palsy, peripheral neuropathy chorea and muscle atrophy, has material basis in mutation in the ATXN2 gene.
Identifier: DOID:0050955
Synonyms: olivopontocerebellar atrophy 2; olivopontocerebellar atrophy, Holguin type; olivopontocerebellar atrophy II; OPCA2; SCA2; spinocerebellar ataxia, Cuban type
Parent terms: is a autosomal dominant cerebellar ataxia; is a olivopontocerebellar atrophy
